Organism: Xenopus tropicalis
Source: Gene Ontology annotations
Aspect: molecular function
Evidence codes: IEA electronic annotation

Genes annotated directly (1):
- xdh: enables, IEA

GO term: xanthine oxidase activity
Catalysis of the reaction: xanthine + H2O + O2 = urate + H2O2.
Identifier: GO:0004855
Parent terms: is a oxidoreductase activity, acting on CH or CH2 groups, oxygen as acceptor
